Relations of Homo sapiens HSFX2 in curated interaction databases, through Pathway Commons

HSFX2 interacts with AGTRAP (IntAct/BioGRID) [PMID 32296183]; ATXN1 (IntAct/BioGRID/HPRD) [PMID 16713569, 32814053]; ATXN1L (BioGRID) [PMID 16713569]; CACFD1 (IntAct/BioGRID) [PMID 32296183]; CCDC57 (IntAct/BioGRID) [PMID 25036637]; IARS2 (IntAct/BioGRID) [PMID 25036637]; KRTAP12-2 (IntAct/BioGRID) [PMID 32296183]; MAL2 (IntAct/BioGRID) [PMID 32296183]; MICOS13 (IntAct/BioGRID) [PMID 32296183]; MTIF3 (IntAct/BioGRID) [PMID 32296183]; NCS1 (BioGRID) [PMID 33961781]; PSME3IP1 (IntAct/BioGRID) [PMID 25036637]; PXDN (BioGRID) [PMID 33961781]; RBFOX1 (IntAct/BioGRID/HPRD) [PMID 16713569]; SDR16C5 (IntAct/BioGRID) [PMID 32296183]; SYP (IntAct/BioGRID) [PMID 32296183]; VCAN (IntAct/BioGRID) [PMID 25036637].